Organism: Homo sapiens
Source: ChEA3 tissue library, cervix
Content: genes co-expressed with the factor in samples of this tissue

Co-expressed genes (300):
YAF2, RANBP17, SHPRH, SCAF11, INTU, LDHAL6CP, NAA25, SCAI, USP34, DDHD1, CEP295, ORC4, CFAP69, SMAD2, CLASP2, RIF1, MGA, SREK1, RP11-556O9.4, ATM, NF1, ALMS1, CCDC144BP, CHD9, FANCB,
EFHC1, EIF3FP1, RPAP2, ZNF37BP, BIRC6, POLQ, MRE11, TUT4, TAS2R30, AGO3, ZNF780A, ANKRD36, HELLS, ZNF562, OPHN1, TAS2R15P, RGPD8, FAM228B, TAS2R19, GDAP2, NOPCHAP1, TAS2R18P, PCNX1, VPS13B, TAF1D,
DDX18P1, REV3L, CPLANE1, B4GALNT2, RP11-1070B7.3, TMEM182, ATR, MPHOSPH9, THADA, BDP1, RP11-420K10.1, MDN1, CCDC169, TRPM7, GK5, RP11-107K17.2, SMG1P3, ZNF714, N4BP2L2, RUFY2, TAS2R31, SPG11, ANKRD36C, TSEN2, CCDC122,
POTEC, VPS26BP1, S100PBP, RALGAPA1, TRAPPC3L, KDM5A, WEE1, ESYT3, MON2, ASH1L, MEGF11, RPL7L1P2, MCM8, CDC42P1, FRK, KNTC1, DMTF1, SLC16A4, VPS13A, UGGT2, TAS2R50, NFX1, ZDBF2, HERC2P9, RP11-75A9.3,
ERCC6L2, ATP10B, B3GAT1, SPICE1, TIGD1, KCTD4, TNPO1P1, PTPN4, AVL9, POTEI, ZYG11A, NXNL2, RNF138P1, HMGB3P21, RBM28, HMGB3P14, HERC4, BRWD1, SMG1, RP11-453N18.1, RP11-176H8.1, PPIP5K2, POLA1, DDX18P5, ETNK1,
AC018463.4, BLOC1S6, RP11-475E11.2, PDE10A, RP11-173G21.1, PMS1, CEP95, SMCHD1, ZNF451, ZBTB37, CYB5R5, SMG1P4, PUS7L, VPS13C, PLEKHA1, SLC6A20, GEN1, MIPOL1, TMEM45A, RP11-1264N5.1, CCNJP2, AL356585.1, AL356585.2, RP11-343C2.10, SLC25A16,
MDM4, PRR14L, NUDT13, CCNT2, SHC4, SRSF10, EIF5P2, RBM22P4, SMG1P2, MTHFD1P1, OR13K1P, ANAPC1, CCDC14, SULT1B1, TOR1AIP2, RP11-39E3.5, CHD1, CTC-463N11.1, MTBP, HSPBAP1, MED17, EIF4A2, FAM241A, TCTN1, WDR11,
SFT2D2, KPNA5, RP11-578F21.1, PRKDC, CEP192, RP4-728D4.3, RP11-820K3.4, ORC6, TAS2R14, NHLRC2, CHD2, CSPP1, MMS22L, AHCTF1, DOCK5, RP11-603K19.1, RBM39, POU5F2, PHIP, GPR135, REV1, RYKP1, UBR2, ANKRD36B, METTL8,
GAPDHP39, RP11-203I2.2, RP11-680L20.1, EFCAB3, ZBED6, ZNF195, PCDHA4, ZDHHC17, MLH3, BTAF1, RALGAPA1P1, CLN5, NABP1, CCDC66, SFXN2, AC005042.2, RP11-177N22.2, SMG1P1, AC092881.1, TTC19, PIK3C2A, OTULIN, UNC80, UBR3, MAPKAPK5,
SDHCP3, TBC1D8B, RP11-56B16.1, AC011330.5, ATAD5, ZNF471, UBR1, KANSL1, FGF13, CREBZF, TMEM161B, GADL1, TUBB4BP2, SPIN3, TRA2B, TAS2R4, TBC1D31, FBXL20, PHLPP2, RP11-445J14.1, MKLN1, RP11-345I18.4, RP1-315G1.1, KCTD9P1, FBXL4,
ENOSF1, MBTD1, ZNF445, PDHA1P1, ANGEL2, RP11-30L15.4, SLC4A7, CCT6A3P, WDR33, MYLK3, UBN2, BPTF, RIMKLB, PTBP2, ZFX, KNOP1P2, ABI2, ZNF431, TARBP1, GSTM3P2, WDR27, CCNB1IP1P1, ZNF587B, PRTG, TTF2,
MORC4, NANOGP1, EDRF1, AP000769.1, RCC2P4, DCAF13P3, ATAD2B, C1GALT1P1, KCTD9P5, C2CD3, RP11-123N4.4, RP11-39E3.4, RP3-520B18.1, ADAM32, LARP4P, RP11-322D14.1, NSD1, RP11-506H20.2, CTC-250P20.1, MAB21L3, ODF2L, PPP1R1AP1, RAD51AP1P1, ANKHD1, AP004290.1

Transcription factor: ARID2 (AT-rich interaction domain 2)
